GO term: protein-disulfide reductase [NAD(P)H] activity
Species: Homo sapiens
Database: Gene Ontology annotations
Description: Catalysis of the reaction: protein-dithiol + NAD(P)+ = protein-disulfide + NAD(P)H + H+.
Identifier: GO:0047134
Synonyms: protein disulfide reductase (NAD(P)H) activity; protein-disulfide reductase (NAD(P)) activity
Parent terms: is a protein-disulfide reductase activity; is a oxidoreductase activity, acting on a sulfur group of donors, NAD(P) as acceptor
Child terms with annotated genes: thioredoxin-disulfide reductase (NADPH) activity (7)
Aspect: molecular function
Evidence codes: IBA biological aspect of ancestor; IDA direct assay; IEA electronic annotation; IMP mutant phenotype

Genes annotated directly (4):
- PGK1 (phosphoglycerate kinase 1): enables, IMP (has input PLG; part of plasminogen activation) PMID:11130727
- TXNDC17 (thioredoxin domain containing 17): enables, IDA PMID:14607844; IDA PMID:15355959; IDA PMID:18579519; IEA; 1 more
- NXN (nucleoredoxin): enables, IEA
- TXN (thioredoxin): enables, IDA PMID:17182577

Further genes annotated to more specific terms (5):
SELENOT, TXNDC2, TXNRD1, TXNRD2, TXNRD3
